Organism: Mus musculus
Source: Enrichr library Allen Brain Atlas
Set type: genes expressed above or below the brain average in a brain structure
Resource: http://www.brain-map.org/

Up-regulated or higher (301):
Igsf10, Ube2v2, Bche, Lrrc46, Slc13a1, Sfxn4, Clu, Or13j1, Peg10, Gch1, Clcn6, Glra3, Washc4, Ubqln2, Asb4, Fbxo3, Cd83, Cfap100, Vma12, Hectd3, Slc10a2, Gabrq, Zfp14, Slc10a4, C20ORF96,
Tns1, Prkra, Or2b11, Crip3, Ankrd24, Grem2, Arhgef40, Polr2m, Eef1e1, Sc5d, Dll1, Prom1, Mmp27, Csta1, Ntn1, Ndp, Plcxd3, Ndn, Rnh1, Sh2d7, Paip2b, Spsb2, Entpd1, KIAA1024L, Ptger2,
Arl10, Tmem176b, Exd1, S100a10, Flt3l, Slc5a7, Tmem41a, Npas1, Gyg1, Cdhr4, Usp39, Il1r1, Calcr, Rgs2, Ovgp1, ZNF358, Ston2, Ak7, Rnd1, Pcdh11x, Ttll8, Tmem154, Pnoc, Klhl1, Pik3c2a,
Rbms3, Th, Rcan3, Tulp4, Mybph, Ece2, Ftmt, Itgad, Mcam, Aida, Htr1a, Nmrk2, Pcdhac1, Ptpn11, Krtdap, Amigo2, Zcchc12, Insig1, Nova1, Hexim2, As3mt, Acly, Rps20, Cxcl2, Akr1b10,
Chat, Agpat4, RPS4Y1, Ncam1, Npff, Pax5, Igdcc4, Tmx1, Cdc7, Col1a2, Slc22a15, Antkmt, Icmt, Gpr101, Mastl, Yars2, Tubgcp3, Setd4, Ephb1, Rps6, Tspan6, TAS2R60, Rrm2, Gjd3, Slc18a2,
Tmx4, Ebf3, Cdyl2, Hmgcll1, Cul4b, Grb10, Disp2, Ugdh, Arhgef15, Rps18, Cyp2s1, Dlec1, Il20ra, Maged2, Rraga, Prmt2, Slc6a4, Batf, En1, Rtkn2, C8g, Clcn5, Nkain4, Casp9, Pgm1,
Rdm1, Fkbp11, Paqr6, Invs, Dnpep, Krt4, Pcdhac2, Slc17a8, Ralyl, Slc4a9, Lrrtm2, Gip, Eya3, Trappc4, Wdpcp, Ache, Oprm1, Slc7a7, Gpc5, Pgrmc2, Abat, Uck1, Saxo4, Nsfl1c, Egflam,
RNF113A, Gpr20, Ptov1, Awat2, Ranbp6, Disp1, Clcnkb, Or4b1, Mvk, Ccdc78, Cubn, Cthrc1, Rimklb, Cdh23, Hnf1a, Maoa, Tuft1, Ibsp, Ubfd1, Tbkbp1, Cygb, Dnajc12, Slc23a3, Wnt2, Mageb5,
Tsr2, Klhl14, Mapk15, Tufm, Cstb, Rpl12, Sfxn1, Sv2c, Armcx6, Crygb, Fgd5, Usp9x, Irx1, Lmln, Mrpl19, Spag16, Ttc12, Cds2, Ddc, Fam149a, Gad2, Slc6a2, Fchsd1, Irx4, Esr2,
Cbfb, Plce1, Tmem212, Smad9, Cgref1, Tph2, Pbx3, S100a9, Rit2, Cdh22, Itga8, Pdcl2, Carmil3, Slc18a3, Kcnk5, Rrm2b, Lpin1, Lrrc43, Eml2, Gpsm1, Tonsl, Spag11b, Pdcl3, Agr3, Mecp2,
Asl, Rab34, Fam184a, Snapc5, Shmt2, Hdac6, C1ORF189, Ampd2, Rab9b, Hjurp, Adgrg1, Ghdc, Ube3a, Slc22a3, Ppl, Capsl, Maob, Pcdhb6, Foxj1, Haus4, Crybb2, Gsto2, Acat2, Sntg2, Baiap3,
Nsdhl, Fgfr1, Irx2, Rac3, Kcnk7, Pafah1b3, Nsmaf, Phb1, Drc11, Nenf, Nhej1, Cd46, Lrrc36, Vps33b, Vat1, Nipal2, Apoh, Bbs4, Fen1, Cacna2d2, Cbln4, Coxfa4l2, Sncg, Hcrtr1, Oprl1,
Ccl28

Down-regulated or lower (300):
Aadac Acap3 Acss1 Actn4 Acvr1c Adamts15 Adamts18 Adamts8 Adi1 Adm Alpi Alpk1 Ankrd2 Anxa13 Aoc3 Ap4m1 Apol6 Aqr Arf6 Arhgap10 Arpc2 Atad2 Atg10 Atp10b Atp6v0a4
Axin2 B4galt4 Bambi Bcl7c Blvrb Brpf3 Bsx C11ORF24 C11ORF91 C12ORF66 C12ORF73 C14ORF79 C16ORF95 C19ORF25 C1ORF74 C1qtnf7 C3ORF30 C4ORF22 C6ORF15 C6ORF211 Calhm5 Camk1g Carm1 Ca3 Cbx2
Ccdc14 Ccdc86 Ccl22 Ccn2 Ccn4 Ccna1 Ccrl2 Ccs Cd320 Cdc45 Cdca7 Cdh26 Cdk5 Cfd Cinp Clca2 Cldn18 Cldn6 Cog8 Cox7a1 Crip1 Crispld1 Crtc2 Csrnp2 Cst5
Ctsk Cuzd1 Cxcr1 Cyp24a1 Cyth2 Dctpp1 Dcxr Ddah2 Degs2 Dennd10 Deptor Hrh2 Dhx33 Dlgap1 Dnajc16 Dpm3 Dpt Edaradd Eef2kmt Eefsec Eepd1 Efcab7 Egfl6 Eif4ebp2 Emg1
Hlf F10 Fam162b Fam53a Fars2 Fbxo6 Fbxo8 Fgfbp1 Fkbp7 Foxf1 Foxg1 Foxl1 Frzb Fxyd5 Fyb2 G2e3 Gcat Gdf9 Get4 Gin1 Gk Gpr15 Gpr35 Grap2 Gsx2
Gtf2a1 Gtf2h1 Guca1a Haus1 Hivep3 Hmgb4 Hnf4a Hoxa7 Hoxb3 Hoxd13 Hrh4 Hsd17b14 Htr3a Igfbp1 Igfbp6 Il17re Il18 Il2rb Il34 Il5ra Il6ra Inhbc Inmt Insrr Isx
Itgae Itk Ivns1abp Jam2 Jmjd8 Kcnv1 Kif18a Krt31 Lad1 Lipg Lrp10 Lrp5 Lyzl1 Maml3 Marveld2 Matn1 Matn2 Mbtps2 Mc1r Mcm3 Mcm6 Med7 Mettl6 Mgam Mia2
Mical1 Mixl1 Mpg Mpzl2 Mrgprx2 Mrgprx3-ps Mrpl14 Ms4a2 Mybpc2 Myh3 Naa20 Napepld Nat8 Ncstn Nemp1 Nlrp5 Nlrx1 Npbwr1 Nr1d1 Nsmce1 Nt5c Nuak1 Nuf2 Nup43 Or11h6
Or13g1 OR1L6 OR2T8 Parp9 Pear1 Peli1 Pfas Pheta2 Pkhd1 Plbd1 Pnmt Pola1 Pole2 Prelid2 Prf1 Prkab1 Prpf3 Prss23 Psmd8 Pxk Ramp1 Rangrf Rbp1 Rcn3 Rdh5
Rem2 Rfx2 Rgs4 Rilpl2 Rpl3l Rpp40 Rspo2 Rtn4rl1 Rybp Sack1e Sds Sec14l3 Sectm1b Seh1l Serp1 Serpina10 Serpinb9 Serpinc1 Sh2d4b Slc17a3 Gda Slc44a3 Slc46a1 Slc4a11 Slc6a6
Slurp1 Smtn Smurf2 Socs6 Sowaha Stk3 Stk4 Sult1b1 Tbx10 Tcl1 Tdo2 Tent5d Tex101 Tgfb1i1 Tiam2 Ticam1 Tlcd2 Tm4sf4 Tmem181a Tmem42 Tnfaip8l1 Tnfrsf11b Tnfrsf25 Top3b Tor1a
Tox3 Tram2 Trib3 Trip13 Trp73 Tssk3 Ttl Ubtd2 UGT2B10 UGT2B7 Usp16 Vangl1 Vil1 Vps16 Wdr86 Yap1 Ypel1 Zbtb37 Zdhhc6 Zfp277 Zfp41 Zfyve26 ZNF362 ZNF613 Zxdc

Gene set: mantle zone of isBL
